# N-acetylglucosamine-6-phosphate deacetylase activity

Organism: Macaca mulatta
Source: Gene Ontology annotations
Aspect: molecular function
Evidence codes: IEA electronic annotation

Catalysis of the reaction: H2O + N-acetyl-D-glucosamine 6-phosphate = acetate + D-glucosamine 6-phosphate.

Genes annotated directly (1):
- AMDHD2 (amidohydrolase domain containing 2): enables, IEA

Identifier: GO:0008448
Parent terms: is a hydrolase activity, acting on carbon-nitrogen (but not peptide) bonds, in linear amides; is a deacetylase activity
